gga-miR-1816
Gallus gallus, miRDB v6.0

Method: targets predicted by MirTarget, scored from 50 to 100; a score above 80 is most likely real

Predicted targets, score 80 to 90 (45):
- GPR85 (G protein-coupled receptor 85)
- CLVS2 (clavesin 2)
- CALCA (calcitonin)
- H2AFYMACROH2A1 (macroH2A.1 histone)
- TMEM47 (transmembrane protein 47)
- FOXC2 (forkhead box C2)
- F2RL2 (coagulation factor II thrombin receptor like 2)
- ARK2N (arkadia (RNF111) N-terminal like PKA signaling regulator 2N)
- HIBADH (3-hydroxyisobutyrate dehydrogenase)
- RP2 (RP2 activator of ARL3 GTPase)
- YWHAE (tyrosine 3-monooxygenase/tryptophan 5-monooxygenase activation protein epsilon)
- GPBP1 (GC-rich promoter binding protein 1)
- COL24A1 (collagen type XXIV alpha 1 chain)
- CDCA4 (cell division cycle associated 4)
- USP54 (ubiquitin specific peptidase 54)
- IPP (intracisternal A particle-promoted polypeptide)
- MKRN2 (makorin ring finger protein 2)
- HAPSTR1 (HUWE1 associated protein modifying stress responses)
- ALDOB (aldolase, fructose-bisphosphate B)
- LRIT2 (leucine rich repeat, Ig-like and transmembrane domains 2)
- U2SURP (U2 snRNP associated SURP domain containing)
- G2E3 (G2/M-phase specific E3 ubiquitin protein ligase)
- FNDC1 (fibronectin type III domain containing 1)
- LPCAT2 (lysophosphatidylcholine acyltransferase 2)
- ANKS1B (ankyrin repeat and sterile alpha motif domain containing 1B)
- C21orf91 (C21orf91 homolog)
- IPPK (inositol-pentakisphosphate 2-kinase)
- BMP3 (bone morphogenetic protein 3)
- DOCK4 (dedicator of cytokinesis 4)
- SLC25A6 (solute carrier family 25 member 6)
- CSPG4B (chondroitin sulfate proteoglycan 4B)
- TMEM245 (transmembrane protein 245)
- TFAP2A (transcription factor AP-2 alpha)
- MCM4 (minichromosome maintenance complex component 4)
- POLR3B (RNA polymerase III subunit B)
- CCDC88A (coiled-coil domain containing 88A)
- TNPO1 (transportin 1)
- PCDH9 (protocadherin 9)
- PLEKHB1 (pleckstrin homology domain containing B1)
- CYBRD1 (cytochrome b reductase 1)
- POLE3 (DNA polymerase epsilon 3, accessory subunit)
- CREB5 (cAMP responsive element binding protein 5)
- BTAF1 (B-TFIID TATA-box binding protein associated factor 1)
- ATXN1 (ataxin 1)
- SPSB1 (splA/ryanodine receptor domain and SOCS box containing 1)

Predicted targets, score 90 to 100 (9):
- PRRX2 (paired related homeobox 2)
- BMPR2 (bone morphogenetic protein receptor type 2)
- GRAMD4 (GRAM domain containing 4)
- AHSA1 (activator of Hsp90 ATPase activity 1)
- BUB1 (BUB1 mitotic checkpoint serine/threonine kinase)
- PIAS1 (protein inhibitor of activated STAT 1)
- SLC7A11 (solute carrier family 7 member 11)
- MYO1E (myosin IE)
- KLF4 (Kruppel like factor 4)

Transcript models since retired from RefSeq, score 80 or more (18):
XM_003640755, XM_015275962, XM_015275963, XM_015275967, XM_015277586, XM_015280974, XM_015283456, XM_015284697, XM_015284705, XM_015284710, XM_015287364, XM_015287486, XM_015287487, XM_015287489, XM_015288334, XM_015288335, XM_015292124, XM_015299708
